ZNF845 (zinc finger protein 845)
Homo sapiens, ChEA3 tissue library, lung

Content: genes co-expressed with the factor in samples of this tissue

Co-expressed genes (300):
ZNF525, RRN3, ZNF550, UBA6, ZNF92, ZNF883, ZNF816, ZFP90, ZNF28, CTC-308K20.4, DBF4, WDR89, ZNF761, MGAT2, CASP8AP2, BMS1, ZNF676, NPM1P29, CT45A8, ZNF841, ARK2N, FANCM, TMEM209, SNRPCP3, CT45A9,
ANLN, KIF20B, PARG, ZNF417, ZFP1, GS1-114I9.3, API5, CTD-2331H12.8, ZNF699, SASS6, TAF1A, ZNF569, CEBPZ, HNRNPCP7, ZNF43, G3BP1, KLHL11, NUP133, RP11-27I1.4, HEATR1, MTERF1, PRPF40A, FIGNL1, NCBP1, RIOX1,
OBI1, BRIP1, ZNF443, PARP4P3, ZNF749, ZNF30, ZNF134, SNRPCP4, ZNF174, RIF1, TANGO6, ZNF560, ZNF727, ALKBH8, UHMK1, SHQ1, ZNF702P, CENPE, CREB1, TTK, TUBA1B, KIF18A, GPN1, ST3GAL1P1, RPL23AP90,
ZNF107, HLTF, NUTF2P8, RP11-815I22.1, RP11-640N20.1, AHCTF1, ZMYM1, SSU72P1, RPS3AP4, PALB2, XRCC5, ULK4P1, ZNF544, ZNF614, WDCP, ZNF468, KCNIP4, NUP205, ZNF776, RIMBP3C, PARP16, ZNF732, TDP1, TARS1, AC144838.2,
ZNF627, RP11-15H20.8, NAA15, RP11-263C16.2, ZNF274, CENPF, POLR2B, RP3-466I7.1, TOPBP1, KNL1, ZNF14, CSE1L, FAM91A1, GEMIN5, NUP88, CSNK2A3, GLUD1P3, ZNF460, UBE3A, RP1-161C16.1, ADAM20, RP11-766H1.1, ZNF267, ZNF543, XXBAC-BPG181B23.6,
LMBR1, SMURF2P1, RP11-23J9.6, TMED8, RP11-55J15.2, AHCYP5, SMC4, MIS12, BNIP3P9, C6orf47, HLA-T, NAA30, ULK4P2, TMPO, NF2, U2SURP, AP003385.2, TASOR2, HMMR, ZNF670, AC092835.2, ST13P21, PARGP1, TRGV5P, AC010894.4,
NDC1, SYNJ2BP-COX16, CTC-527H23.1, ALG10, TFAM, TEX15, AC243587.1, HMGN2P5, TMX1, TDRD9, PRIM2, ZNF644, ZZZ3, ASPM, NETO2, FBXO28, ZNF678, ZNF559-ZNF177, ZNF112, LRIF1, AC068724.1, XRN2, RPL21P67, ADAM21, ZBTB33,
RRM1, DCAF17, ZNF880, PRIM1, CEP97, CTD-2158P22.4, SELENOI, RP13-492C18.2, BMS1P4, PRPF38AP2, GTF2H2C, RPL5P6, RASL10A, ZW10, EPRS1, RPL17P25, NUP50, RP11-101K23.1, RBM12, AC007389.1, CEP295, RP11-342M1.7, ZNF286A, EIF4A1, PPP1R2,
LTN1, RLIM, LINC03124, SMG1P6, OR13Z1P, ZNF317, LRRC37A15P, FKBP4, NUP155, RP11-343C2.9, PRMT3, ZNF551, CTBP2P6, CEP128, PLK4, BNIP3P24, ANAPC1, ZNF232, CLPB, RPL13P6, NIFK, NARS2, NVL, PPP4R2, DUXAP8,
SCB-64M4.1, BMS1P7, C3orf38, AC007395.4, SMC2, ZNF654, HASPIN, TMEM102, VRK1, RABEP1, ZNF418, YTHDF3, NCAPG, CBLL1, ERCC6L, ULK4P3, PLK5, ZNF502, ASCC3, NBN, EXO5, ZNF254, EIF2S3, KIF14, PPP2R5E,
EDRF1, ZNF304, WDR36, RBAK, NAA50, TASOR, HPS3, ZNF680, GLE1, AC093724.2, AL109923.1, SF3B3, ANTXRLP1, SMG1P2, INTS13, RP11-453E17.3, FBXW11, KIF11, KRT8P47, LIN9, BLM, PRPS2, KIF15, PGBD4P3, MFAP3,
INTS2, RP11-23J9.7, CRNKL1, AC009022.1, RPL13AP6, ZNF137P, RPL5P25, SPECC1L-ADORA2A, RNF113B, CEP78, CCDC150P1, ACTL10, DIP2B, TBC1D3JP, EXO1, CEP55, RP11-213G2.1, DNA2, DEPDC1, RP11-572F4.1, GMPS, POLA1, PALS1, RP11-551L14.8, MRPL35P3
